Disease: Microcornea, Myopic Chorioretinal Atrophy, and Telecanthus
Species: Homo sapiens
Database: Rat Genome Database disease ontology annotations
Identifier: DOID:9000789
Synonyms: MICROCORNEA-MYOPIC CHORIORETINAL ATROPHY; MMCAT
Parent terms: is a microphthalmia; is a corneal dystrophy; is a Telecanthus; is a Eye Abnormalities
Evidence codes: IAGP association of genotype and phenotype

Genes annotated directly (1):
- ADAMTS18 (ADAM metallopeptidase with thrombospondin type 1 motif 18): IAGP from ClinVar; IAGP from OMIM; IAGP from ClinVar PMID:23818446; 2 more
